Organism: Saccharomyces cerevisiae S288C
Source: Saccharomyces Genome Database phenotype annotations

Genes whose perturbation gives this phenotype (3):
- MET10 (sulfite reductase subunit alpha): reduction of function, classical genetics, lower H2S production assessed by color on a BiGGY agar plate PMID:19236486; reduction of function, classical genetics PMID:20889780
- MET5 (sulfite reductase (NADPH) subunit beta): reduction of function, classical genetics, lower H2S production assessed by color on a BiGGY agar plate PMID:19236486
- SOD1 (superoxide dismutase SOD1): null, classical genetics PMID:27656112

Phenotype: chemical compound excretion: decreased (hydrogen sulfide)
Parent terms: is a chemical compound excretion: decreased
